Organism: Homo sapiens
Source: Harmonizome dataset HMDB Metabolites of Enzymes
Set type: metabolite
Association: protein-metabolite associations by manual literature curation
Measurement: association by literature curation

Genes (34):
- APOA1 (apolipoprotein A1)
- APOA4 (apolipoprotein A4)
- APOA5 (apolipoprotein A5)
- APOB (apolipoprotein B)
- APOC3 (apolipoprotein C3)
- APOE (apolipoprotein E)
- CD36 (CD36 molecule (CD36 blood group))
- CEL (carboxyl ester lipase)
- CES1 (carboxylesterase 1)
- CETP (cholesteryl ester transfer protein)
- CPT1A (carnitine palmitoyltransferase 1A)
- CPT1B (carnitine palmitoyltransferase 1B)
- CPT2 (carnitine palmitoyltransferase 2)
- DGAT1 (diacylglycerol O-acyltransferase 1)
- DGAT2 (diacylglycerol O-acyltransferase 2)
- LIPA (lipase A, lysosomal acid type)
- LIPC (lipase C, hepatic type)
- LIPE (lipase E, hormone sensitive type)
- LIPF (lipase F, gastric type)
- LIPG (lipase G, endothelial type)
- LPL (lipoprotein lipase)
- MGLL (monoglyceride lipase)
- MOGAT1 (monoacylglycerol O-acyltransferase 1)
- MOGAT2 (monoacylglycerol O-acyltransferase 2)
- MOGAT3 (monoacylglycerol O-acyltransferase 3)
- MTTP (microsomal triglyceride transfer protein)
- P4HB (prolyl 4-hydroxylase subunit beta)
- PLB1 (phospholipase B1)
- PNLIP (pancreatic lipase)
- PNLIPRP1 (pancreatic lipase related protein 1)
- PNLIPRP2 (pancreatic lipase related protein 2 (gene/pseudogene))
- PNPLA3 (patatin like domain 3, 1-acylglycerol-3-phosphate O-acyltransferase)
- PNPLA4 (patatin like domain 4, phospholipase and triacylglycerol lipase)
- SLC27A1 (solute carrier family 27 member 1)

Set: TG(18:1(11Z)/20:4(5Z,8Z,11Z,14Z)/20:1(11Z))
Link: http://www.hmdb.ca/metabolites/HMDB49473
